Organism: Homo sapiens
Source: TFLink, small-scale evidence

Targets (1):
- CCND1 (cyclin D1): inferred by curator [TRRUST]; PMID 29087512, 17510080

Transcription factor: RNF14 (ring finger protein 14)
